CK1G3
Homo sapiens, Harmonizome dataset Kinase Library Serine Threonine Kinome Atlas

casein kinase 1, gamma 3. This gene encodes a member of a family of serine/threonine protein kinases that phosphorylate caseins and other acidic proteins. A related protein in the African clawed frog participates in the transmission of Wnt/beta-catenin signaling. Alternatively spliced transcript variants encoding multiple isoforms have been observed for this gene. [provided by RefSeq, Jul 2012] (NCBI Entrez Gene Database, 1456)

Set type: kinase
Association: substrate-kinase associations from high-thorughput phosphoproteomics data
Measurement: protein phosphorylation by PSPA

Genes (100):
CPLX1, NBEA, PALM2AKAP2, CYTIP, MTDH, SIK2, AKAP12, VTN, HINT1, MIER1, LRBA, NCF1, SQSTM1, OSBPL8, LGALS3, SBF2, MFAP3L, MDM4, CEP97, ZSCAN20, MKI67, ADRM1, ATN1, PEX14, SNX29,
BICD2, LSG1, BRMS1, RPS27A, HSP90AA1, CEP89, NEBL, CRAMP1, SYNGAP1, CDV3, SUDS3, MOCOS, COPA, CEP131, SMARCA5, POLR2M, TVP23C, TVP23B, CCDC97, SETDB1, NUP205, MYH11, TOPBP1, POLD1, CPS1,
DLGAP1, TTC14, DSP, NUPR1, XK, PHF8, CASP8AP2, DOCK11, SLAIN2, PRKDC, CCAR1, NCAPH2, RELA, NECTIN3, FKBP15, ACACB, CEP128, RIF1, FRYL, UBA52, PWP1, PRUNE2, USP15, DOCK7, GCOM1,
STK10, ZFYVE19, STAG2, STAG1, GRM5, EFR3A, EFR3B, NET1, ABCA2, ATP2A2, ZC3H15, EIF3J, FER, PIK3R1, CTNNA1, XPC, DENND4A, ANKLE2, ZNHIT3, USP34, UBB, UBC, ZC3H4, NCAPH, VCP
